Organism: Homo sapiens
Source: Enrichr library Rummagene signatures
Set type: gene sets mined from supplementary tables of open-access papers
Resource: https://rummagene.com/

Labelled down (427):
ABHD1, ABHD16A, ACAD9, ACAP3, ACCS, ACTN1, ACTN3, ACVR1, ACY1, ADAM15, ADAMTS10, ADAMTS7, ADGRB2, AGBL2, AKAP13, ALDH4A1, ALKBH5, AMPD2, ANAPC2, ANAPC5, ANKRD17, AP5Z1, APBA3, APBB1, ARHGAP42,
ARHGDIA, ARHGEF1, ARHGEF10, ARHGEF4, ARID1B, ARRDC1, ASXL1, ASXL2, ATAT1, ATP13A2, ATP6V0A1, ATXN2L, ATXN7, ATXN7L3, AURKC, BAG6, BAZ2A, BICC1, BICRA, BRD9, BRI3, CA11, CAMTA2, CAPN15, CARD19,
CARD9, CARM1, CARNS1, CARS2, CATSPERD, CC2D1A, CCDC57, CCDC71L, CCS, CD151, CD276, CDC42BPB, CDC42EP5, CDCA7L, CDK20, CDPF1, CELSR3, CHERP, CHRNG, CITED4, CLASRP, CMIP, CMTM3, CNKSR1, CNOT3,
COMMD9, CPEB2, CPSF1, CRIP1, CRIP2, CSRP1, CTDNEP1, CTU2, D2HGDH, DACT3, DBN1, DBNDD1, DCAF15, DCHS1, DENND6B, DGCR6, DGCR6L, DGCR8, DHX16, DHX30, DNAJC4, DNM1, DOP1B, DOT1L, EDC3,
EDRF1, EFS, EHMT2, EIF3B, ELP5, EML3, EP300, ERCC2, ERGIC3, ESPNL, ESRRA, EVL, FAAH, FAM193B, FAM234A, FANCE, FBRSL1, FBXL6, FBXO9, FLAD1, FLOT2, FLT3LG, FOXG1, FURIN, FUT1,
FXYD5, GALK1, GALNS, GCAT, GFRA4, GGT1, GGT2P, GGT3P, GGTLC1, GGTLC2, GGTLC3, GLI3, GMEB2, GNA11, GNAQ, GNB3, GPD1, GPR27, GPS1, GPS2, GPT, GRID1, GRIN2D, GRN, GSE1,
GSK3A, GYS1, HAGHL, HAP1, HBQ1, HGFAC, HGH1, HIVEP3, HLX, HMGCL, HOMER3, HOXA3, HOXD10, HOXD3, IFFO2, IGF2, IGFLR1, IMPACT, IMPDH1, IQSEC1, ISG20, JAG2, KANSL3, KCTD17, KIF1A,
KLC3, KLC4, KLHL17, KMT2B, LARP4B, LIN7B, LMF1, LMTK3, LPIN3, LRFN1, LRRC20, LRRC41, LRSAM1, LSP1, LTBP3, LZTS1, MADD, MAP1LC3A, MAP2K3, MAPK15, MAPK7, MAPKAPK5, MAST2, MED15, MED16,
MED25, MED26, MEF2D, MIB2, MICAL2, MKS1, MKX, MLLT6, MLXIP, MMP15, MPDU1, MPPE1, MSLN, MTA1, MTA3, MUS81, MYO1D, NAA60, NAV2, NCDN, NCOA3, NDOR1, NDUFS7, NECAB3, NELFB,
NELFCD, NFATC1, NFKB2, NFKBIZ, NLGN1, NOL12, NOP9, NPEPPS, NPR2, NQO2, NRSN2, NSMF, NT5DC2, NUDT16L1, OGFOD3, OSBPL7, OSCAR, PACS1, PALLD, PARP16, PAX9, PCDHGC3, PCED1A, PDCD1, PDLIM4,
PEX16, PFAS, PFKP, PGAP2, PGS1, PHC2, PHF1, PHYHD1, PHYKPL, PIM1, PLD3, PLEKHA6, PLTP, PLXNB1, PML, PNKP, PNPLA2, POLD2, POLR2J, POLR2J2, POLR2J3, POLR3A, PPARD, PPFIA1, PPFIA3,
PPME1, PPP1R13B, PPP1R36, PPP2R5B, PPP5C, PRKAR2A, PRMT2, PRMT7, PROSER1, PRSS12, PRX, PSIP1, PTGDS, PTPN23, PYGB, QTRT1, RAB11FIP3, RAB32, RAB4B, RBM24, RDH10, RECQL5, REEP2, RERE, REX1BD,
RFX1, RFXANK, RHBDD2, RHBDD3, RIN1, RING1, RIPOR1, RNASE2, RNASE3, RNF157, ROGDI, RPAP2, RPL30, RTN4RL2, RTTN, SAP130, SAP30, SATB2, SBF1, SCAF8, SCAMP4, SCARF2, SEMA4C, SEPTIN5, SF3A2,
SGCA, SGSM2, SH2B1, SH3GLB2, SHARPIN, SHKBP1, SIPA1, SIPA1L3, SIRT2, SIX5, SKIC2, SLC25A20, SLC25A22, SLC25A34, SLC39A7, SLC6A9, SLC7A4, SLC9A1, SLITRK5, SMAD7, SMOX, SMPD4, SMYD5, SNAPC4, SOX13,
SPPL2B, SRF, SRRT, ST6GALNAC6, STK40, STRN4, STXBP2, SUSD4, SYNJ1, SYT12, SYVN1, TAB1, TAF1C, TAF4, TAF6L, TBL3, TBX3, TCF7L1, TCF7L2, TCIRG1, TCTA, TESK1, TGM2, THEMIS, TLE5,
TMC4, TMEM120A, TMEM145, TMEM190, TMEM54, TMUB2, TNFRSF4, TOP3B, TRABD, TRANK1, TRIM27, TRIM3, TRIM41, TRIM66, TRMT44, TSC2, TSSC4, TUBGCP6, TULP1, UBE2M, UBE2Q1, UBL7, UBOX5, ULK1, UNC93B1,
USP2, USP33, USP40, USP7, VARS2, VPS33B, VPS9D1, VRK3, WDR54, WIZ, WTIP, WWP2, XRCC1, ZBTB7B, ZC2HC1B, ZDHHC1, ZDHHC18, ZFPL1, ZNF202, ZNF217, ZNF318, ZNF394, ZNF414, ZNF524, ZNF580,
ZSCAN26, ZYX

Set: PMC8685427-DataSheet9.XLSX-List Of Overlap Results Genes-445 Genes Included Exclusively In m6A Down
Study: PMC8685427
